Organism: Homo sapiens
Source: ChEA3 tissue library, cervix
Content: genes co-expressed with the factor in samples of this tissue

Co-expressed genes (300):
FASTK, PIGQ, ADCK5, RHPN1, MIIP, MCRIP2, AMDHD2, E4F1, EME2, CAPN10, NT5C, WDR90, MAPK12, TEDC2, FAAP100, CHTF18, RFNG, ASPSCR1, PPP1R16A, NDOR1, FCSK, TONSL, PRAP1, LRFN4, PKMYT1,
AP5Z1, KLHL17, BRAT1, SLC33A2, PYCR3, LRRC14, HAGHL, NTN3, SLC26A1, RHOT2, DUS1L, FBXL6, TELO2, ZDHHC8, PCNX3, CARNS1, JMJD4, TIGD5, NOTUM, GPT, LMF2, ZFTRAF1, FSCN2, PAXX, PHB2,
YDJC, AJM1, CYBC1, SHARPIN, SLC49A3, TRAF4, ABHD17A, FUT7, AP5B1, RECQL4, OPLAH, TBL3, MYL5, NPDC1, TRMT2A, TEPSIN, RELT, LENG9, CCDC78, MAFG, LIME1, HDAC10, TAS1R3, PIM3, TEDC1,
GMPPB, CAPN15, KB-226F1.4, PKN3, NAPRT, GPAA1, PKD1, TRMT61A, HES4, TP53I13, ABCA7, RABL6, CIMAP1B, CRACR2B, TSPAN4, HSF1, N4BP3, SLC16A3, SCRN2, PEX11G, TAF1C, DPP7, PISD, METRN, GIGYF1,
THAP7, LZTR1, SPSB3, COMTD1, ZNF598, FLYWCH1, ARVCF, C19orf25, RP11-1212A22.1, SLC4A2, CASKIN2, UAP1L1, FUOM, DDX3X, SNAPC4, UBALD1, ZFPM1, PLEKHG4, DGKQ, HEXD, RP11-216M21.1, EGLN2, SLC16A11, APBA3, NECAB3,
PLEKHH3, TPRN, ABHD8, PNKP, PLEKHJ1, ANTKMT, THEM6, IFRD2, DUS3L, TPRA1, LRRC45, FAM53A, SCRIB, C8orf82, DCAF15, SNRPGP18, BCAR1, MAN2C1, ABCB8, ASPNAT, F12, STK11IP, PARP10, GLTPD2, DGAT1,
TMC6, SIRT7, BOP1, PIDD1, RP11-175B9.2, SGSH, SLC25A10, CLUH, PROB1, CRYGN, NCAPH2, SLC2A8, SACK1G, RHBDD3, CLCN7, ARFGAP1, SLC39A13, RPUSD1, NYAP1, NUBP2, ENTPD8, FSTL3, KIFC2, SSBP4, MAMDC4,
ZNF276, GPS1, DALRD3, ZC3H3, CDK10, POLRMT, PRR5, CYP2D8P, FASTKD4, RNF207, SBF1, YJU2B, SLC26A6, NAGLU, HIP1R, DNASE1L2, SPPL2B, RASSF7, MUS81, TRIM47, WDR81, MVD, HIC2, CDT1, ICAM5,
ABTB2, PPP1R35, URAHP, TRABD, INPP5E, H3C8, TIMM44, FBXW5, CIAO3, GTPBP3, ARRDC1, IL17RC, SLC75A1, GPR137, DECR2, GRIN1, CPSF1, KRABD3, GSDMD, GTF2IP13, TRAPPC14, FBXL9P, DENND4B, WDR24, PKDCC,
RNF123, SACK1H, AXIN1, NAA80, TNFRSF12A, PCYT2, DXO, BBC3, SIGIRR, HGS, RP11-452D2.2, PRSS53, TYK2, BRICD5, SPHK1, POLM, ANKRD9, FBF1, TMEM161A, CTC-398G3.1, PNPLA6, CBARP, REXO1, MTMR9LP, DHX30,
DVL2, RP4-583P15.15, APRT, MIB2, C1orf159, IFITM5, MIGA2, C22orf15, CORO7, TMEM132A, RANBP1, EML3, PRSS56, NSMF, SLC26A11, PLEKHF1, ENGASE, AC002310.13, NOXA1, SMPD2, TMEM259, ZNF500, ACBD4, JUNB, PNPLA2,
KMT5C, TNK1, NFKB2, UNKL, SGSM3, SLC7A5P1, MLST8, GALK1, SLC66A1, EML2, RIMBP3, GCAT, AARS2, SLC52A2, ABHD16B, CD151, RP11-216L13.21, CA15P1, TRBV14, GFUS, PRR22, FBXW9, PIEZO1, ARHGAP23P1, MYBBP1A

Transcription factor: GLI4 (GLI family zinc finger 4)
